Gene list: G protein-coupled receptor signaling pathway (GO:0007186)
Species: Danio rerio
Database: FishEnrichr library GO Biological Process GeneRIF
Set type: genes linked to the term through PubMed papers that mention both

Genes (12):
gpr132b, apela, npr2, cxcr2, gper1, kif3a, kcnk10a, notch1a, cxcr4a, cxcl8b.1, mt, rho
